Organism: Rattus norvegicus
Source: Alliance of Genome Resources disease annotations
Evidence codes: IEA electronic annotation

Associated genes (1):
- Hnf4a (hepatocyte nuclear factor 4, alpha): implicated via orthology, IEA based on HNF4A (Hsa)

Disease: Fanconi renotubular syndrome 4
A Fanconi syndrome that has material basis in heterozygous mutation in the HNF4A gene on chromosome 20q13.
Identifier: DOID:0080760
Synonyms: Fanconi Renotubular Syndrome 4 with Maturity-Onset Diabetes of the Young; FRTS4; FRTS4 with MOD; FRTS4 with MODY
Parent terms: is a maturity-onset diabetes of the young; is a autosomal dominant disease; is a Fanconi syndrome
